# mRNA 3'-UTR AU-rich region binding

Organism: Candida parapsilosis CDC317
Source: Gene Ontology annotations
Aspect: molecular function
Evidence codes: IEA electronic annotation

Binding to a region containing frequent adenine and uridine bases within the 3' untranslated region of a mRNA molecule or in pre-mRNA intron. The ARE-binding element consensus is UUAUUUAUU. ARE-binding proteins control the stability and/or translation of mRNAs.

Genes annotated directly (1):
- CPAR2_600900 (uncharacterized protein): enables, IEA

Identifier: GO:0035925
Synonyms: adenylate/uridylate-rich element binding; mRNA 3'-UTR adenylate/uridylate-rich element binding
Parent terms: is a mRNA 3'-UTR binding
